Organism: Schizosaccharomyces pombe
Source: PomBase single-locus phenotype annotations

Genes whose perturbation gives this phenotype (31):
- cdc24 (DNA replication protein Cdc24): cdc24-ts (amino_acid_mutation, Not assayed or wild type, reporter gene assay) PMID:27729451
- cdc27 (DNA polymerase delta subunit Cdc27): cdc27-D1 (partial_amino_acid_deletion, Not assayed or wild type, reporter gene assay) PMID:19798055
- dmc1 (RecA family recombinase DMC1): dmc1delta (deletion, Other) PMID:10908327; dmc1delta (deletion, Other) PMID:15210864
- dna2 (DNA replication endonuclease-helicase Dna2): dna2-L1097S (amino_acid_mutation, Not assayed or wild type, reporter gene assay) PMID:27729451
- exo1 (exonuclease I Exo1): exo1delta (deletion, reporter gene assay) PMID:19798055
- gad8 (serine/threonine protein kinase (AGC family) Gad8): gad8delta (deletion, Other) PMID:23703609
- kms1 (protein Kms1): kms1delta (deletion, Other) PMID:24943839
- lig4 (DNA repair ligase Lig4): lig4delta (deletion, reporter gene assay) PMID:19798055
- mcp7 (protein Mcp7): mcp7delta (deletion, Other) PMID:15210864
- meu13 (TBPIP family protein): meu13delta (deletion, Other) PMID:15210864
- mre11 (Mre11 nuclease): mre11delta (deletion, reporter gene assay) PMID:17724078; mre11delta (deletion, reporter gene assay) PMID:19798055
- mst1 (histone acetyltransferase, KAT5 family Mst1): mst1-L344S (amino_acid_mutation, Not assayed or wild type, reporter gene assay) PMID:33723569
- mto1 (gamma tubulin complex linker Mto1): mto1delta (deletion, Other) PMID:24943839; mto1delta (deletion, cell growth assay) PMID:31483748
- mus7 (DNA repair protein Mus7/Mms22): mus7delta (deletion, reporter gene assay) PMID:17307401
- mus81 (Holliday junction resolvase subunit Mus81): mus81delta (deletion, reporter gene assay) PMID:17724078
- nbs1 (Mre11 complex BRCT domain subunit Nbs1): nbs1delta (deletion, reporter gene assay) PMID:17724078; nbs1delta (deletion, reporter gene assay) PMID:19798055
- nse1 (Smc5-6 complex ubiquitin-protein ligase E3 subunit Nse1): nse1-1 (unknown, Not assayed or wild type, Other) PMID:15331764
- rad16 (DNA repair endonuclease XPF): rad16delta (deletion, reporter gene assay) PMID:19798055
- rad17 (RFC-like checkpoint protein Rad17): rad17delta (deletion, Other) PMID:15210864
- rad50 (DNA repair protein Rad50): rad50delta (deletion, reporter gene assay) PMID:17724078
- rad51 (RecA family recombinase RAD51): loh4-1 (other, Not assayed or wild type, reporter gene assay) PMID:19798055; rad51delta (deletion, reporter gene assay) PMID:17304215; rad51delta (deletion, Other) PMID:10908327; 4 more
- rad52 (DNA recombination mediator Rad52 (previously Rad22)): rad52delta (deletion, reporter gene assay) PMID:17724078; rad52delta (deletion, reporter gene assay) PMID:19798055; rad52delta (deletion, reporter gene assay) PMID:32355220; 1 more
- rad54 (DNA repair protein): rad54-KR (amino_acid_mutation, Not assayed or wild type, cell growth assay) PMID:27697832; rad54delta (deletion, cell growth assay) PMID:27697832; rad54delta (deletion, reporter gene assay) PMID:17724078; 2 more
- rad55 (DNA recombination mediator, RecA family ATPase Rad55/Rhp55): rad55delta (deletion, reporter gene assay) PMID:17724078; rad55delta (deletion, reporter gene assay) PMID:19798055
- rad57 (DNA recombination mediator, RecA family ATPase Rad57/Rhp57): rad57delta (deletion, reporter gene assay) PMID:17304215; rad57delta (deletion, reporter gene assay) PMID:19798055
- rec10 (meiotic recombination protein Rec10): rec10delta (deletion, Other) PMID:16043696
- rqh1 (RecQ type DNA helicase Rqh1): rqh1delta (deletion, reporter gene assay) PMID:19798055
- sfr1 (DNA recombination mediator Sfr1): sfr1delta (deletion, reporter gene assay) PMID:17304215
- ste20 (target of rapamycin complex 2 subunit ste20): ste20delta (deletion, Other) PMID:23703609
- swi5 (protein Swi5): swi5delta (deletion, reporter gene assay) PMID:17304215; swi5-39 (partial_amino_acid_deletion, Not assayed or wild type, reporter gene assay) PMID:1874411
- tor1 (TORC2 serine/threonine protein kinase Tor1): tor1delta (deletion, Other) PMID:23703609

Phenotype: decreased gene conversion during vegetative growth
A DNA recombination phenotype observed in the vegetative growth phase of the life cycle in which gene conversion occurs to a lower extent than normal.
Identifier: FYPO:0000185
Synonyms: DNA recombination defects, gene conversion, reduced; reduced gene conversion during vegetative growth
Parent terms: is a abnormal DNA recombination during vegetative growth
Child terms with annotated genes: decreased gene conversion at mitotic DNA replication fork barriers (2)
